# gon_herm_prsh_A

Organism: Caenorhabditis elegans
Source: WormBase anatomy annotations

Anterior epithelial sheaths of proximal arms, have muscle fibers

Genes expressed here (1):
- lin-12 (lin-12/Notch intracellular domain): WBPaper00002277

Identifier: WBbt:0004498
Parent terms: is a gon herm prsh A
